# CASR

Organism: Homo sapiens
Source: miEAA, miRTarBase mature

microRNAs (3):
- hsa-miR-135b-5p
- hsa-miR-146b-5p
- hsa-miR-31-5p
